Organism: Homo sapiens
Source: Enrichr library Rummagene signatures
Set type: gene sets mined from supplementary tables of open-access papers
Resource: https://rummagene.com/

Labelled down (19):
- IL1B (interleukin 1 beta)
- GDF10 (growth differentiation factor 10)
- BMP2 (bone morphogenetic protein 2)
- CXCL6 (C-X-C motif chemokine ligand 6)
- CXCL1 (C-X-C motif chemokine ligand 1)
- IL24 (interleukin 24)
- GRN (granulin precursor)
- CSF3 (colony stimulating factor 3)
- IL1RN (interleukin 1 receptor antagonist)
- CRLF1 (cytokine receptor like factor 1)
- NAMPT (nicotinamide phosphoribosyltransferase)
- CXCL3 (C-X-C motif chemokine ligand 3)
- CXCL2 (C-X-C motif chemokine ligand 2)
- CXCL5 (C-X-C motif chemokine ligand 5)
- EDN1 (endothelin 1)
- MIF (macrophage migration inhibitory factor)
- NRG1 (neuregulin 1)
- CCL7 (C-C motif chemokine ligand 7)
- CCL2 (C-C motif chemokine ligand 2)

Set: PMC5731705-pone.0189664.s004.xlsx-DN Vs control-GO 0005125
Study: PMC5731705
